Organism: Danio rerio
Source: ZFIN single-gene phenotypes, by affected structure or process
Aspect: biological process

Genes whose perturbation gives this phenotype (1):
- gata2a (GATA binding protein 2a): (increased occurrence) gata2a<um27/um27> ZDB-PUB-180418-32

Further genes annotated to more specific terms (7):
- met (MET proto-oncogene, receptor tyrosine kinase)
- id2a (inhibitor of DNA binding 2a)
- arl13b (ARF like GTPase 13B)
- atoh1c (atonal bHLH transcription factor 1c)
- rx1 (retinal homeobox gene 1)
- irx7 (iroquois homeobox 7)
- arl6ip1 (ARL6 interacting reticulophagy regulator 1)

Phenotype: glutamatergic neuron differentiation
The process in which a relatively unspecialized cell acquires the specialized features of a glutamatergic neuron.
Identifier: GO:1905962
Parent terms: is a neuron differentiation
Child terms with annotated genes: cerebellar granule cell differentiation (3); retinal bipolar neuron differentiation (4)
